Organism: Homo sapiens
Source: DisGeNET, all sources
Class: Disease or Syndrome

Score 0.3 or more (404):
CA3, ABCB1, CYP2E1, NAT2, CYP2B6, NFE2L2, TNF, ACTB, ACTN4, ADAM8, AGT, AHR, ALB, ALDH9A1, ALDOB, AMBP, ANXA2, ANXA6, APOA1, APOE, APOH, ARG1, ARNT, BAX, BDH1,
BDKRB2, BLVRB, BTD, SERPING1, C3, CANX, CAT, SERPINA6, CDC25B, CDS1, CHRM3, CKB, CLU, ABCC2, COL3A1, CP, CPS1, CRP, CSF3, CTNNB1, CTSE, CYP1A2, CYP2A6, CYP2C19, CYP2C9,
CYP3A4, CYP8B1, DBT, DDB1, GADD45A, DHFR, DLAT, DSC2, E2F1, ECHS1, EIF4EBP2, CELA1, ENO1, EPHX1, ERN1, F3, ACSL1, FASN, FGA, FLT1, FMO3, NR5A2, GC, GDI1, GCLC,
GCLM, GOT1, GPD1, GRK4, GPT, CXCL1, GSN, GSR, GSTA4, GSTM1, GSTM2, GSTM3, GSTM4, GSTP1, GSTT1, HADHA, CFH, HLA-A, HLA-B, HLA-DQB1, HLA-DRB1, HMGB1, HMOX1, HPD, HPX,
HRH2, HSPA5, IFNA2, IFNG, IGF1, IL1A, IL1B, IL4, IL6, IL11, IL17A, IL18, CXCL10, IRAK1, ITPR1, JUND, KNG1, KRT8, KRT18, LBP, LCN2, LGALS3, FADS1, LTF, MAT1A,
DNAJB9, MDH1, ME1, MAP3K5, MMP2, MMP9, ABCC1, MST1, MST1R, MTHFR, NDUFS3, NME2, NOTCH1, PNP, OGDH, P4HB, PAH, PC, PCOLCE, PCYT1A, PDK4, PGM1, PLAT, PLG, PLS3,
POLG, POLR2G, PON1, PPARA, MED1, PRKCD, PRKDC, PTGS2, PYGL, PZP, RASA1, RBP1, S100A11, CCL2, SHC1, SLPI, SOD1, SOD2, SOD3, SORD, SORL1, SPP1, SRP72, SULT1E1, SULT2B1,
SUOX, TALDO1, TBXA2R, TF, NR2F2, TGFBR1, TLR5, CCT3, TTR, COL14A1, VEGFA, VIM, VWF, TUBA1A, IL1R2, REEP5, USP5, ACOX3, TAGLN2, NR0B2, PEX11A, GGH, NR1I2, WASL, SELENBP1,
F2RL3, RGN, AIFM1, FCMR, LRAT, NREP, ADIPOQ, SLC22A8, FADS2, GSTO1, ATG5, GDA, EDEM1, PUM1, PAN2, XYLB, NR1I3, NR1H4, ABI1, NR1H3, ACTR3, AASS, BPNT1, TUBB4B, CAP1,
PDLIM5, PNRC1, IMMT, RIPK3, PARK7, CCT5, GANAB, BRD4, PANX1, HACL1, SLC13A4, HAVCR1, EIF2AK1, ERLEC1, CFAP20, NOX4, IL22, TMED7, LAP3, HAO2, ATP6V1D, DHRS7, SPIN2A, UGT1A9, OCIAD1,
TMEM38B, ECHDC1, DNAJC12, MCCC1, COQ9, SENP2, TCTN1, UBA5, UNC93B1, MAP1LC3B, SESN2, SLC10A7, TMEM164, TMEM117, DGAT2, ATOH8, CADPS2, SNX18, RDH13, SGF29, SLC25A29, MTPN, CCDC80, NFXL1, ALDH1L2,
PPTC7, ZDHHC23, PTF1A, H19, MALAT1, MIRLET7B, MIRLET7C, MIRLET7D, MIRLET7G, MIRLET7I, MIR100, MIR107, MIR10A, MIR10B, MIR1-1, MIR122, MIR125B1, MIR125B2, MIR130A, MIR130B, MIR132, MIR141, MIR142, MIR143, MIR148A,
MIR149, MIR150, MIR152, MIR17, MIR18A, MIR181C, MIR188, MIR191, MIR192, MIR193A, MIR194-1, MIR19A, MIR200C, MIR21, MIR210, MIR217, MIR218-1, MIR22, MIR221, MIR222, MIR23A, MIR23B, MIR27B, MIR29B2, MIR29C,
MIR301A, MIR30A, MIR30B, MIR320A, MIR34A, MIR34C, MIR93, MIR99A, SULT1C3, MIR328, MIR335, MIR337, MIR338, MIR342, MIR345, MIR367, MIR361, MIR378A, MIR423, MIR362, MIR452, MIR410, MIR193B, MIR497, MIR499A,
MIR503, MIR505, MIR483, MIR484, MIR455, MIR33B, MIR421, MIR532, MIR574, MIR589, MIR592, MIR625, MIR627, MIR629, MIR651, MIR660, CCR2, MIR766, MIR744, MIR877, MIR885, MIR1468, MIR1246, MIR1247, MIR1249,
MIR1307, MIR1306, MIR1285-1, MIR1291, MIR1260A, MIR1304, MIR1290, MIR1303, MIR764, MIR378C, MIR1260B, MIR3615, MIR4448, MIR4507, MIR151B, MIR4516, MIR378I, MIR3591, MIR4492, MIR1343, MIR5588, MIR5196, MIR6815, MIR6852, MIR7704,
MIR4433B, MIR7977, MIR1273H, MIR6741

Score 0.1 to 0.3 (8):
LTB4R, CYP2A7, FTL, HBA2, HPRT1, KITLG, OAS1, OR51E2

Score below 0.1, mostly text-mined (6):
GABPA, HSPA1L, PECAM1, TLR4, PPIG, HPGDS

Disease: Hepatitis, Drug-Induced
UMLS: C1262760
